GO term: CCR4-NOT complex binding
Species: Xenopus tropicalis
Database: Gene Ontology annotations
Description: Binding to a CCR4-NOT complex.
Identifier: GO:1905762
Parent terms: is a protein-containing complex binding
Aspect: molecular function
Evidence codes: IBA biological aspect of ancestor

Genes annotated directly (2):
- marf1 (meiosis regulator and mRNA stability factor 1): enables, IBA
- garre1 (granule associated Rac and RHOG effector 1): enables, IBA
